Organism: Homo sapiens
Source: Alliance of Genome Resources disease annotations
Evidence codes: IAGP association of genotype and phenotype

Associated genes (1):
- TRAPPC14 (trafficking protein particle complex subunit 14): implicated, IAGP

Disease: primary autosomal recessive microcephaly 25
A primary autosomal recessive microcephaly that has material basis in homozygous mutation in the MAP11 gene on chromosome 7q22.
Identifier: DOID:0051036
Synonyms: MCPH25
Parent terms: is a autosomal recessive primary microcephaly
